Cell type: Cardiac progenitor cell, Embryonic stem cell
Species: Homo sapiens
Database: CellMarker 2.0
Papers: Efficient generation of human embryonic stem cell-derived cardiac progenitors based on tissue-specific enhanced green fluorescence protein expression. Tissue engineering. Part C, Methods 2014 (PMID 24734786)
Tissue: Embryonic stem cell
Condition: normal

Marker genes (3):
- ALCAM (activated leukocyte cell adhesion molecule): experiment (PMID 24734786)
- SIRPA (signal regulatory protein alpha): experiment (PMID 24734786)
- VCAM1 (vascular cell adhesion molecule 1): experiment (PMID 24734786)
